# fatty acid elongation, polyunsaturated fatty acid (GO:0034626)

Organism: Danio rerio
Source: FishEnrichr library GO Biological Process GeneRIF Predicted zscore
Set type: genes predicted for the term from their co-expression with genes already linked to it

Genes (50):
- abrab (actin binding Rho activating protein b)
- asic1a (acid sensing ion channel subunit 1a)
- bbs7 (Bardet-Biedl syndrome 7)
- camk1gb (calcium/calmodulin dependent protein kinase IGb)
- cdc14aa (cell division cycle 14Aa)
- chrna6 (cholinergic receptor, nicotinic, alpha 6)
- crb1 (crumbs cell polarity complex component 1)
- elovl2 (ELOVL fatty acid elongase 2)
- epas1b (endothelial PAS domain protein 1b)
- esr1 (estrogen receptor 1)
- esr2b (estrogen receptor 2b)
- fscn2b (fascin actin-bundling protein 2, retinal b)
- gatd3l (glutamine amidotransferase class 1 domain containing 3, like)
- gcgrb (glucagon receptor b)
- gja10b (gap junction protein alpha 10 b)
- gnb1a (G protein subunit beta 1a)
- gnb5b (G protein subunit beta 5b)
- guca1ab.1 (guanylate cyclase activator 1Ab.1)
- hs3st3l (heparan sulfate (glucosamine) 3-O-sulfotransferase 3-like)
- ip6k2a (inositol hexakisphosphate kinase 2a)
- kcng4b (potassium voltage-gated channel modifier subfamily G member 4b)
- keap1a (kelch like ECH associated protein 1a)
- ldb2a (LIM domain binding 2a)
- lhx4 (LIM homeobox 4)
- lrp2a (low density lipoprotein receptor-related protein 2a)
- mul2 (mitochondrial E3 ubiquitin protein ligase 2)
- ndrg1b (N-myc downstream regulated 1b)
- nme2a (NME/NM23 nucleoside diphosphate kinase 2a)
- nrl (neural retina leucine zipper)
- opn1lw1 (opsin 1 (cone pigments), long-wave-sensitive, 1)
- opn1lw2 (opsin 1 (cone pigments), long-wave-sensitive, 2)
- opn4.1 (opsin 4.1)
- pcdh15a (protocadherin-related 15a)
- pde6c (phosphodiesterase 6C, cGMP-specific, cone, alpha prime)
- pdha1b (pyruvate dehydrogenase E1 subunit alpha 1b)
- pdlim5a (PDZ and LIM domain 5a)
- phox2bb (paired like homeobox 2Bb)
- prnpa (prion protein a (Kanno blood group))
- rbp3 (retinol binding protein 3)
- reep6 (receptor accessory protein 6)
- rho (rhodopsin)
- rhol (rhodopsin, like)
- rln1 (relaxin 1)
- sema6d (semaphorin 6D)
- shox2 (shox homeobox 2)
- six7 (SIX homeobox 7)
- tgfb1a (transforming growth factor, beta 1a)
- unc119a1 (unc-119 lipid binding chaperone a1)
- wnt9b (wingless-type MMTV integration site family, member 9B)
- zdhhc16a (zDHHC palmitoyltransferase 16a)
